Organism: Homo sapiens
Source: miEAA, GO Annotations indirect mature

microRNAs (1):
hsa-miR-128-3p

microRNA set: negative regulation of synaptic plasticity (GO:0031914)
